Disease: Dysphoric mood
Species: Homo sapiens
Database: DisGeNET, all sources
UMLS: C0233477
Class: Mental or Behavioral Dysfunction

Score 0.3 or more (7):
SLC6A4, COMT, DRD4, OPRM1, CRHR2, MAPK14, PDYN

Score 0.1 to 0.3 (1):
OPRK1

Score below 0.1, mostly text-mined (14):
CAPS, CRH, ACACA, APOE, CNR1, CTRL, DRD2, ENPEP, MAOA, PAEP, CFP, SLC6A3, BMS1, SPINT2
